Gene list: BIOCARTA_PTEN_PATHWAY
Species: Mus musculus
Database: MSigDB 2026.2.Mm, BioCarta pathways
Description: PTEN dependent cell cycle arrest and apoptosis. PTEN is a tumor suppressor gene. Recombinant PTEN is capable of dephosphorylating phosphatidylinositol 3,4,5-triphosphate, the product of phosphatidylinositol 3 -kinase. Many of the cancer-related mutations have been mapped to the phosphatase catalytic domain, it has been suggested that the phosphatase activity of PTEN is required for its tumor suppressor function. The activation of PKB/AKT is regulated in a complex manner via phosphorylation of AKT on Thr308 and Ser473 by PDK1 and ILK(integrin-linked kinase) respectively. Inactivation of PTEN will constitutively activate PKB/AKT pathway. In addition to its role in regulating the PI 3-K/AKT cell survival pathway, PTEN also inhibits growth factor-induced Shc phosphorylation and suppresses the mitogen-activated protein (MAP) kinase signaling pathway. PTEN also interact with FAK, a key molecule implicated in integrin signaling pathways, and it directly dephosphorylates tyrosine-phosphorylated FAK. PTEN down-regulation of p130CAS through FAK results in inhibition of cell migration and spreading.

Members (17):
- Akt1 (Akt serine/threonine kinase 1)
- Bcar1 (breast cancer anti-estrogen resistance 1)
- Cdkn1b (cyclin dependent kinase inhibitor 1B)
- Fasl (Fas ligand)
- Foxo3 (forkhead box O3)
- Grb2 (growth factor receptor bound protein 2)
- Ilk (integrin linked kinase)
- Itgb1 (integrin beta 1 (fibronectin receptor beta))
- Mapk1 (mitogen-activated protein kinase 1)
- Mapk3 (mitogen-activated protein kinase 3)
- Pdk2 (pyruvate dehydrogenase kinase, isoenzyme 2)
- Pdpk1 (3-phosphoinositide dependent protein kinase 1)
- Pik3ca (phosphatidylinositol-4,5-bisphosphate 3-kinase catalytic subunit alpha)
- Pik3r1 (phosphoinositide-3-kinase regulatory subunit 1)
- Pten (phosphatase and tensin homolog)
- Shc1 (src homology 2 domain-containing transforming protein C1)
- Sos1 (SOS Ras/Rac guanine nucleotide exchange factor 1)
